GO term: L-cysteine transport
Species: Sus scrofa
Database: Gene Ontology annotations
Description: The directed movement of L-cysteine into, out of or within a cell, or between cells, by means of some agent such as a transporter or pore.
Identifier: GO:0042883
Parent terms: is a sulfur amino acid transport; is a neutral amino acid transport; is a L-amino acid transport
Child terms with annotated genes: L-cysteine transmembrane transport (2)
Aspect: biological process
Evidence codes: IEA electronic annotation

Genes annotated directly (1):
- SLC1A1 (solute carrier family 1 member 1): involved in, IEA

Further genes annotated to more specific terms (1):
- MFSD12 (major facilitator superfamily domain containing 12)
